# NCOA1

Organism: Homo sapiens
Source: miEAA, TransmiR Transcription factors precursor

microRNAs (34):
hsa-mir-10396a, hsa-mir-1234, hsa-mir-1302-10, hsa-mir-1302-11, hsa-mir-1538, hsa-mir-1825, hsa-mir-1914, hsa-mir-21, hsa-mir-2278, hsa-mir-23b, hsa-mir-24-1, hsa-mir-27b, hsa-mir-3173, hsa-mir-3176, hsa-mir-3648-2, hsa-mir-4285, hsa-mir-4485, hsa-mir-4503, hsa-mir-4521, hsa-mir-4727, hsa-mir-4756, hsa-mir-4782, hsa-mir-4800, hsa-mir-5587, hsa-mir-6081,
hsa-mir-629, hsa-mir-647, hsa-mir-6529, hsa-mir-663a, hsa-mir-6838, hsa-mir-6849, hsa-mir-6859-3, hsa-mir-6878, hsa-mir-939
